Organism: Homo sapiens
Source: GenCC gene-disease validity submissions

Genes (1):
- ABCB1 (ATP binding cassette subfamily B member 1): limited (autosomal dominant, PanelApp Australia) PMID:14610718

Disease: inflammatory bowel disease 13
Identifier: MONDO:0012831
